# chloride ion homeostasis

Organism: Rattus norvegicus
Source: Gene Ontology annotations
Aspect: biological process
Evidence codes: IEA electronic annotation; ISO sequence orthology; ISS sequence or structural similarity

Any process involved in the maintenance of an internal steady state of chloride ions within an organism or cell.

Genes annotated directly (6):
- Kcnq1 (potassium voltage-gated channel subfamily Q member 1): involved in, ISO
- Slc12a6 (solute carrier family 12, member 6): involved in, ISO
- Umod (uromodulin): acts upstream of or within, ISO
- Ca12 (carbonic anhydrase 12): involved in, IEA; ISO
- Atp6v1b1 (ATPase H+ transporting V1 subunit B1): acts upstream of or within, ISO
- Slc12a4 (solute carrier family 12 member 4): involved in, ISS

Further genes annotated to more specific terms (12):
- Abcc2 (ATP binding cassette subfamily C member 2)
- Spp1 (secreted phosphoprotein 1)
- Cacna1a (calcium voltage-gated channel subunit alpha1 A)
- Kcne3 (potassium voltage-gated channel subfamily E regulatory subunit 3)
- Slc12a5 (solute carrier family 12 member 5)
- Stk39 (serine threonine kinase 39)
- Wnk4 (WNK lysine deficient protein kinase 4)
- Faslg (Fas ligand)
- Slc12a2 (solute carrier family 12 member 2)
- Ckb (creatine kinase B)
- Tbxas1 (thromboxane A synthase 1)
- Ptk2 (protein tyrosine kinase 2)

Identifier: GO:0055064
Parent terms: is a monoatomic anion homeostasis; is a inorganic ion homeostasis
Child terms with annotated genes: intracellular chloride ion homeostasis (14)
